Organism: Danio rerio
Source: Gene Ontology annotations
Aspect: cellular component
Evidence codes: IEA electronic annotation

Genes annotated directly (2):
- atp6v0b (ATPase H+ transporting V0 subunit b): part of, IEA
- atp6v0ca (ATPase H+ transporting V0 subunit ca): part of, IEA

Further genes annotated to more specific terms (9):
- tcirg1a (T cell immune regulator 1, ATPase H+ transporting V0 subunit a3a)
- rnaseka (ribonuclease, RNase K a)
- rnasekb (ribonuclease, RNase K b)
- si:ch73-173p19.2 (si:ch73-173p19.2)
- atp6v0a1b (ATPase H+ transporting V0 subunit a1b)
- atp6v0a1a (ATPase H+ transporting V0 subunit a1a)
- atp6v0d1 (ATPase H+ transporting V0 subunit d1)
- atp6v0e1 (ATPase H+ transporting V0 subunit e1)
- atp6v0a2a (ATPase H+ transporting V0 subunit a2a)

GO term: proton-transporting two-sector ATPase complex, proton-transporting domain
A protein complex that forms part of a proton-transporting two-sector ATPase complex and carries out proton transport across a membrane. The proton-transporting domain (F0, V0, or A0) includes integral and peripheral membrane proteins.
Identifier: GO:0033177
Parent terms: is a membrane protein complex; part of proton-transporting two-sector ATPase complex
Child terms with annotated genes: proton-transporting V-type ATPase, V0 domain (11)
